TTC37
Homo sapiens, miEAA, miRTarBase mature

microRNAs (22):
- hsa-miR-101-3p
- hsa-miR-582-5p
- hsa-miR-4482-3p
- hsa-miR-144-3p
- hsa-miR-5701
- hsa-miR-3617-5p
- hsa-miR-3190-5p
- hsa-miR-544a
- hsa-miR-377-5p
- hsa-miR-545-5p
- hsa-miR-6504-3p
- hsa-miR-186-3p
- hsa-miR-92a-3p
- hsa-miR-3176
- hsa-miR-155-5p
- hsa-miR-3922-3p
- hsa-miR-1-3p
- hsa-miR-421
- hsa-miR-4475
- hsa-miR-641
- hsa-miR-127-5p
- hsa-miR-6892-5p
